# Elevated expression in Oligodendrocyte progenitor cells (cell type) (part 2 of 2)

Organism: Homo sapiens
Source: Human Protein Atlas

Genes, continued:
- RUFY4: (cell type enhanced, 15.5 nCPM)
- DUSP8: (cell type enhanced, 8.4 nCPM)
- CBY3: (cell type enhanced, 1.9 nCPM)
- ERC2: (cell type enhanced, 468.2 nCPM)
- ZFPM2: (cell type enhanced, 909.5 nCPM)
- GRIA3: (cell type enhanced, 499.3 nCPM)
- CSMD1: (cell type enhanced, 7057.9 nCPM)
- PCDH10: (cell type enhanced, 69.0 nCPM)
- HTD2: (group enriched, 9.8 nCPM)
- ABHD2: (cell type enhanced, 642.0 nCPM)
- XNDC1N (XRCC1 N-terminal domain containing 1, N-terminal like): (cell type enhanced, 27.7 nCPM)
- GOLGA8A: (cell type enhanced, 189.6 nCPM)
- CACNA1A (calcium voltage-gated channel subunit alpha1 A): (cell type enhanced, 736.9 nCPM)
- BRSK2: (cell type enhanced, 44.6 nCPM)
- PRKCA: (cell type enhanced, 1180.8 nCPM)
- ZNF676: (cell type enhanced, 12.2 nCPM)
- NPHP3: (group enriched, 79.0 nCPM)
- SEPTIN3 (septin 3): (cell type enhanced, 22.2 nCPM)
- TRIL: (cell type enhanced, 17.9 nCPM)
- RNASEK: (cell type enhanced, 63.4 nCPM)
- ZNF852 (zinc finger protein 852): (cell type enhanced, 14.9 nCPM)
- NSF: (cell type enhanced, 66.9 nCPM)
- NT5E: (cell type enhanced, 89.3 nCPM)
- PCDHGA12: (cell type enhanced, 2.8 nCPM)
- ATAT1: (cell type enhanced, 28.3 nCPM)
- HS6ST2: (cell type enhanced, 130.0 nCPM)
- TMEM132B: (cell type enhanced, 390.5 nCPM)
- NOVA1 (NOVA alternative splicing regulator 1): (cell type enhanced, 2589.9 nCPM)
- RAP1GAP: (cell type enhanced, 76.6 nCPM)
- SLITRK4: (cell type enhanced, 36.0 nCPM)
- ELAVL4: (cell type enhanced, 103.2 nCPM)
- SMIM45: (cell type enhanced, 8.3 nCPM)
- SNPH: (cell type enhanced, 20.9 nCPM)
- EGLN1: (cell type enhanced, 71.0 nCPM)
- IFITM10: (cell type enhanced, 31.1 nCPM)
- ALKBH6: (cell type enhanced, 4.9 nCPM)
- VCAN: (cell type enhanced, 2165.4 nCPM)
- AGPAT5 (1-acylglycerol-3-phosphate O-acyltransferase 5): (cell type enhanced, 76.0 nCPM)
- ENHO: (cell type enhanced, 51.3 nCPM)
- ZC3H11A: (group enriched, 127.3 nCPM)
- TMEM179 (transmembrane protein 179): (group enriched, 18.4 nCPM)
- DNAJC28: (cell type enhanced, 2.6 nCPM)
- STX16: (group enriched, 48.7 nCPM)
- BBS5: (cell type enhanced, 25.3 nCPM)
- ITGA8: (cell type enhanced, 108.6 nCPM)
- PDZD2: (cell type enhanced, 1244.7 nCPM)
- STXBP5L: (cell type enhanced, 477.2 nCPM)
- TBCEL: (cell type enhanced, 49.8 nCPM)
- SCHIP1: (cell type enhanced, 97.2 nCPM)
- APOBEC3C: (cell type enhanced, 3.9 nCPM)
- GDF6 (growth differentiation factor 6): (cell type enhanced, 11.3 nCPM)
- CLVS1: (cell type enhanced, 123.6 nCPM)
- RHBDL3 (rhomboid like 3): (cell type enhanced, 165.3 nCPM)
- KCNS3: (cell type enhanced, 52.4 nCPM)
- INSYN1: (cell type enhanced, 7.3 nCPM)
- ZNF112 (zinc finger protein 112): (cell type enhanced, 17.9 nCPM)
- SLITRK5: (cell type enhanced, 84.0 nCPM)
- TSNAX: (group enriched, 36.0 nCPM)
- WSCD1: (cell type enhanced, 168.2 nCPM)
- TTLL3: (cell type enhanced, 38.6 nCPM)
- ST3GAL3: (group enriched, 100.1 nCPM)
- PDLIM2: (cell type enhanced, 8.6 nCPM)
- ZDHHC14: (cell type enhanced, 579.2 nCPM)
- ARPP21: (cell type enhanced, 869.8 nCPM)
- GOSR2: (cell type enhanced, 33.5 nCPM)
- NETO2: (cell type enhanced, 92.1 nCPM)
- MPPED2: (cell type enhanced, 459.1 nCPM)
- GRID1: (cell type enhanced, 588.0 nCPM)
- C2CD4C: (cell type enhanced, 8.6 nCPM)
- DLGAP1: (cell type enhanced, 1644.7 nCPM)
- NOVA2: (cell type enhanced, 29.2 nCPM)
- NPIPA1 (nuclear pore complex interacting protein family member A1): (cell type enhanced, 33.2 nCPM)
- NKAIN3 (sodium/potassium transporting ATPase interacting 3): (cell type enhanced, 877.5 nCPM)
- B4GALNT4: (cell type enhanced, 38.6 nCPM)
- GRIK5: (cell type enhanced, 46.9 nCPM)
- INO80D: (cell type enhanced, 71.0 nCPM)
- LRRN3: (cell type enhanced, 76.6 nCPM)
- MAPT: (group enriched, 237.0 nCPM)
- GAD1: (group enriched, 137.0 nCPM)
- FERMT1: (cell type enhanced, 356.2 nCPM)
- NLGN3 (neuroligin 3): (cell type enhanced, 144.7 nCPM)
- NEU1: (cell type enhanced, 8.5 nCPM)
- LRRN2: (cell type enhanced, 69.7 nCPM)
- ATF6B: (cell type enhanced, 18.5 nCPM)
- TMEM108: (cell type enhanced, 636.6 nCPM)
- ALDOA: (cell type enhanced, 51.4 nCPM)
- NALF2: (cell type enhanced, 4.2 nCPM)
- MATN2: (cell type enhanced, 143.7 nCPM)
- BEND6: (cell type enhanced, 68.9 nCPM)
- FZD9: (cell type enhanced, 18.2 nCPM)
- EDC4: (cell type enhanced, 13.2 nCPM)
- PPM1B: (cell type enhanced, 196.7 nCPM)
- CRYGA: (cell type enhanced, 1.3 nCPM)
- GPR176: (cell type enhanced, 53.7 nCPM)
- TBC1D9B: (cell type enhanced, 25.9 nCPM)
- SARM1: (cell type enhanced, 50.3 nCPM)
- MTSS1: (cell type enhanced, 658.6 nCPM)
- IQCJ: (cell type enhanced, 15.0 nCPM)
- SCN8A: (cell type enhanced, 137.2 nCPM)
- ENSG00000251357: (cell type enhanced, 2.1 nCPM)
- STK32B: (cell type enhanced, 293.8 nCPM)
- MRM2: (cell type enhanced, 5.8 nCPM)
- SYNGAP1 (synaptic Ras GTPase activating protein 1): (cell type enhanced, 23.7 nCPM)
- GRIK4 (glutamate ionotropic receptor kainate type subunit 4): (cell type enhanced, 285.5 nCPM)
- TRIM69 (tripartite motif containing 69): (cell type enhanced, 21.0 nCPM)
- SPOUT1 (SPOUT domain containing methyltransferase 1): (cell type enhanced, 9.2 nCPM)
- PCDHGA2: (cell type enhanced, 1.6 nCPM)
- SHC2: (cell type enhanced, 77.0 nCPM)
- ANGPTL2: (cell type enhanced, 57.3 nCPM)
- FGF14: (cell type enhanced, 2827.5 nCPM)
- TMEM200C: (cell type enhanced, 26.1 nCPM)
- SGK3 (serum/glucocorticoid regulated kinase family member 3): (cell type enhanced, 138.0 nCPM)
- TAFA1: (cell type enhanced, 561.1 nCPM)
- SNX15: (cell type enhanced, 9.0 nCPM)
- CELF5: (cell type enhanced, 43.5 nCPM)
- NRN1L: (cell type enhanced, 1.8 nCPM)
- ANKHD1: (group enriched, 141.9 nCPM)
- CHD1L: (cell type enhanced, 85.5 nCPM)
- UPP2: (cell type enhanced, 177.7 nCPM)
- MMP16: (cell type enriched, 2339.2 nCPM)
- USP49: (cell type enhanced, 70.5 nCPM)
- NPTXR: (cell type enhanced, 30.4 nCPM)
- KCNK10: (cell type enhanced, 46.5 nCPM)
- NLGN2: (group enriched, 67.7 nCPM)
- KIF19 (kinesin family member 19): (cell type enhanced, 17.6 nCPM)
- PCDH15: (cell type enhanced, 4341.5 nCPM)
- ZC2HC1B: (cell type enhanced, 8.6 nCPM)
- DISC1: (cell type enhanced, 792.5 nCPM)
- LRCH2: (cell type enhanced, 69.8 nCPM)
- LRP1: (cell type enhanced, 334.9 nCPM)
- SLITRK1: (cell type enhanced, 37.3 nCPM)
- LONRF1: (cell type enhanced, 50.2 nCPM)
- MOSMO: (cell type enhanced, 103.9 nCPM)
- GET1: (cell type enhanced, 30.4 nCPM)
- PFDN5: (cell type enhanced, 32.8 nCPM)
- KIAA0408: (cell type enhanced, 24.6 nCPM)
- JMJD7: (cell type enhanced, 3.8 nCPM)
- ARL17A: (cell type enhanced, 23.6 nCPM)
- EXOSC3: (cell type enhanced, 31.7 nCPM)
- ANKRD20A1: (cell type enhanced, 11.8 nCPM)
- ABCC8: (cell type enhanced, 65.8 nCPM)
- BLOC1S5: (cell type enhanced, 3.6 nCPM)
- KCNF1: (cell type enhanced, 31.4 nCPM)
- ALK (ALK receptor tyrosine kinase): (cell type enhanced, 306.6 nCPM)
- ZFP41: (cell type enhanced, 4.0 nCPM)
- THBS2 (thrombospondin 2): (cell type enhanced, 62.0 nCPM)
- MEGF11: (cell type enhanced, 1037.4 nCPM)
- PDE7B: (cell type enhanced, 510.8 nCPM)
- PPP2R2B: (cell type enhanced, 1290.5 nCPM)
- RGL2: (cell type enhanced, 29.5 nCPM)
- JAKMIP3: (cell type enhanced, 48.6 nCPM)
- ANO4: (cell type enhanced, 452.7 nCPM)
- UNC5C: (cell type enhanced, 459.7 nCPM)
- ATP1B2 (ATPase Na+/K+ transporting subunit beta 2): (group enriched, 93.4 nCPM)
- VSTM2B: (cell type enhanced, 120.4 nCPM)
- ANGEL1: (cell type enhanced, 116.7 nCPM)
- ROGDI: (cell type enhanced, 13.2 nCPM)
- S100B: (cell type enhanced, 203.1 nCPM)
- STON1: (cell type enhanced, 24.9 nCPM)
- ANO3: (cell type enhanced, 65.3 nCPM)
- PID1: (cell type enhanced, 1037.6 nCPM)
- TMEM121B: (cell type enhanced, 8.0 nCPM)
- BRME1: (cell type enhanced, 2.9 nCPM)
- NRL: (cell type enhanced, 5.4 nCPM)
- BBS2: (cell type enhanced, 137.7 nCPM)
- CCDC50 (coiled-coil domain containing 50): (cell type enhanced, 419.9 nCPM)
- LENG9: (cell type enhanced, 8.4 nCPM)
- TRAPPC12 (trafficking protein particle complex subunit 12): (cell type enhanced, 106.3 nCPM)
- PCDHGC3: (cell type enhanced, 446.1 nCPM)
- GNG10: (cell type enhanced, 17.7 nCPM)
- DDX47: (cell type enhanced, 13.2 nCPM)
- NTN1: (cell type enhanced, 251.4 nCPM)
- SERPINE2: (cell type enhanced, 295.7 nCPM)
- GRM5: (cell type enhanced, 1160.3 nCPM)
- MCRIP1: (cell type enhanced, 21.2 nCPM)
- COG5 (component of oligomeric golgi complex 5): (cell type enhanced, 193.4 nCPM)
- MYT1: (cell type enriched, 238.7 nCPM)
- MATN4: (cell type enhanced, 4.7 nCPM)
- NCKAP5 (NCK associated protein 5): (cell type enhanced, 986.2 nCPM)
- GABRQ (gamma-aminobutyric acid type A receptor subunit theta): (cell type enhanced, 3.5 nCPM)
- CDH8: (cell type enhanced, 64.2 nCPM)
- TOMM6: (group enriched, 19.2 nCPM)
- SLC25A26: (cell type enhanced, 60.0 nCPM)
- SOX6: (cell type enhanced, 2702.9 nCPM)
- ZNF502: (cell type enhanced, 6.8 nCPM)
- EGFL8: (cell type enhanced, 8.6 nCPM)
- CACNA2D3: (cell type enhanced, 454.0 nCPM)
- KIF26B: (cell type enhanced, 565.4 nCPM)
- GDAP1 (ganglioside induced differentiation associated protein 1): (cell type enhanced, 470.9 nCPM)
- RBAK: (group enriched, 14.9 nCPM)
- PCDHGA6: (cell type enhanced, 6.5 nCPM)
- ORAI1: (cell type enhanced, 5.9 nCPM)
- ENSG00000269547: (cell type enhanced, 1.2 nCPM)
- ZDBF2: (cell type enhanced, 42.0 nCPM)
- OLIG2: (group enriched, 248.2 nCPM)
- ERBB4 (erb-b2 receptor tyrosine kinase 4): (cell type enhanced, 3083.7 nCPM)
- SLC6A1: (cell type enhanced, 222.3 nCPM)
- UBE2W: (cell type enhanced, 94.7 nCPM)
- SLITRK2: (cell type enhanced, 132.3 nCPM)
- ACAD11: (cell type enhanced, 63.6 nCPM)
- BABAM1: (cell type enhanced, 20.2 nCPM)
- PABPC1L2B: (cell type enhanced, 3.6 nCPM)
- MMP17: (cell type enhanced, 52.1 nCPM)
- SLC22A3: (cell type enhanced, 135.2 nCPM)
- SLC44A5: (cell type enhanced, 366.4 nCPM)
- SHC3: (cell type enhanced, 474.2 nCPM)
- PYGO1: (cell type enhanced, 93.6 nCPM)
- CRTAC1 (cartilage acidic protein 1): (cell type enhanced, 89.2 nCPM)
- TAFA5: (cell type enhanced, 144.9 nCPM)
- RFLNA: (cell type enhanced, 65.4 nCPM)
- ADAMTS6: (cell type enhanced, 185.0 nCPM)
- CERS1: (cell type enhanced, 68.0 nCPM)
- PTGR2: (cell type enhanced, 12.3 nCPM)
- COL20A1: (group enriched, 107.0 nCPM)
- ZNF223: (group enriched, 8.1 nCPM)
- TMEM169: (cell type enhanced, 23.7 nCPM)
- SOX10: (group enriched, 130.3 nCPM)
- PRKACA: (cell type enhanced, 21.7 nCPM)
- GTF2H4: (cell type enhanced, 7.1 nCPM)
- CDH20 (cadherin 20): (cell type enhanced, 1063.5 nCPM)
- ZNF625: (group enriched, 14.4 nCPM)
- TAFA2: (cell type enhanced, 691.8 nCPM)
- GRM7: (cell type enhanced, 1533.4 nCPM)
- PHLDB1: (cell type enhanced, 133.5 nCPM)
- SYN2: (cell type enhanced, 181.6 nCPM)
- OR2M3: (cell type enhanced, 1.2 nCPM)
- PCDHA1: (cell type enhanced, 2.6 nCPM)
- TCF4: (cell type enhanced, 1148.0 nCPM)
- CPNE5: (cell type enhanced, 63.4 nCPM)
- GLIS2: (cell type enhanced, 7.2 nCPM)
- PLAAT1: (cell type enhanced, 177.0 nCPM)
- RAB4B: (group enriched, 20.1 nCPM)
- IGFL4: (cell type enhanced, 19.1 nCPM)
- HHIPL1 (HHIP like 1): (cell type enhanced, 11.5 nCPM)
- KCNJ10: (cell type enhanced, 60.6 nCPM)
- GPR17: (group enriched, 131.4 nCPM)
- WBP1: (cell type enhanced, 16.5 nCPM)
- CDRT4 (CMT1A duplicated region transcript 4): (cell type enhanced, 74.8 nCPM)
- CACNA1E: (cell type enhanced, 119.5 nCPM)
- RIT2: (group enriched, 303.3 nCPM)
- PRRT2: (cell type enhanced, 16.4 nCPM)
- ZNF462: (cell type enhanced, 730.3 nCPM)
- ATG9A: (cell type enhanced, 17.6 nCPM)
- ZSWIM4: (cell type enhanced, 11.5 nCPM)
- SLC1A1: (cell type enhanced, 276.4 nCPM)
- APBA2: (cell type enhanced, 165.6 nCPM)
- VWC2: (cell type enhanced, 257.9 nCPM)
- SORCS1: (cell type enhanced, 494.5 nCPM)
- NCALD: (cell type enhanced, 580.9 nCPM)
- CTDNEP1: (cell type enhanced, 20.5 nCPM)
- IGDCC3: (cell type enhanced, 29.4 nCPM)
- NUP160: (cell type enhanced, 89.2 nCPM)
- FAM220A: (cell type enhanced, 2.3 nCPM)
- RBSN: (cell type enhanced, 28.5 nCPM)
- SLC25A27 (solute carrier family 25 member 27): (cell type enhanced, 167.4 nCPM)
- KCNIP4: (cell type enhanced, 6714.5 nCPM)
- HMX1: (cell type enhanced, 18.6 nCPM)
- GUCY1A2: (cell type enhanced, 267.5 nCPM)
- DISP1: (cell type enhanced, 269.2 nCPM)
- MAGED4B: (cell type enhanced, 1.2 nCPM)
- B3GAT2: (cell type enhanced, 100.0 nCPM)
- C1GALT1C1: (cell type enhanced, 9.6 nCPM)
- RCC2: (cell type enhanced, 33.6 nCPM)
- MED22: (cell type enhanced, 5.5 nCPM)
- ZNF521 (zinc finger protein 521): (cell type enhanced, 293.5 nCPM)
- MRPS18B: (cell type enhanced, 10.7 nCPM)
- ADGRB1: (cell type enhanced, 112.7 nCPM)
- ASIC2: (cell type enhanced, 290.2 nCPM)
- SLC6A11: (cell type enhanced, 30.9 nCPM)
- MTSS2: (cell type enhanced, 290.7 nCPM)
- FAM131B: (cell type enhanced, 12.7 nCPM)
- OR2L2: (cell type enhanced, 5.5 nCPM)
- KCNMB2: (group enriched, 2626.1 nCPM)
- AMACR: (cell type enhanced, 10.2 nCPM)
- GPR173: (cell type enhanced, 82.5 nCPM)
- PPP1R3B: (cell type enhanced, 7.1 nCPM)
- NOP2: (cell type enhanced, 6.9 nCPM)
- KY: (cell type enhanced, 48.0 nCPM)
- PLCL2: (cell type enhanced, 147.4 nCPM)
- MAML1: (cell type enhanced, 25.5 nCPM)
- LRRC4C: (cell type enhanced, 7307.0 nCPM)
- RNF157: (cell type enhanced, 92.0 nCPM)
- PLA2G4B: (group enriched, 16.3 nCPM)
- TREX1: (cell type enhanced, 4.3 nCPM)
- LHFPL4: (cell type enhanced, 55.9 nCPM)
- CDH10: (cell type enhanced, 618.8 nCPM)
- CEP63: (cell type enhanced, 79.7 nCPM)
- ADGRA1 (adhesion G protein-coupled receptor A1): (cell type enhanced, 54.9 nCPM)
- PHF1: (cell type enhanced, 31.1 nCPM)
- MDC1: (cell type enhanced, 17.9 nCPM)
- ALDOC: (group enriched, 46.2 nCPM)
- CDH4: (cell type enhanced, 181.5 nCPM)
- TMEM132E: (cell type enhanced, 17.6 nCPM)
- LORICRIN: (cell type enhanced, 5.1 nCPM)
- ZNF559: (group enriched, 47.2 nCPM)
- SH3BGR: (cell type enhanced, 11.0 nCPM)
- CNTN5: (cell type enhanced, 367.1 nCPM)
- ERCC5: (group enriched, 34.1 nCPM)
- DMRTC1: (cell type enhanced, 1.1 nCPM)
- RAPGEF4: (cell type enhanced, 485.3 nCPM)
- PCDH11X: (cell type enhanced, 323.3 nCPM)
- PCDH7: (cell type enhanced, 1332.9 nCPM)
- VAMP2 (vesicle associated membrane protein 2): (cell type enhanced, 96.4 nCPM)
- SCLY: (group enriched, 36.2 nCPM)
- EDIL3: (cell type enhanced, 765.7 nCPM)
- TRIM26: (cell type enhanced, 28.6 nCPM)
- KLHL1: (cell type enhanced, 360.2 nCPM)
- SMN2: (cell type enhanced, 8.2 nCPM)
- ADAM22: (cell type enhanced, 281.1 nCPM)
- PRKG2: (cell type enhanced, 182.8 nCPM)
- SPATC1L: (cell type enhanced, 7.6 nCPM)
- CPT1B: (cell type enhanced, 7.1 nCPM)
- ZNF488: (cell type enhanced, 14.2 nCPM)
- KBTBD11: (cell type enhanced, 15.6 nCPM)
- NIM1K: (cell type enhanced, 73.0 nCPM)
- MTMR9: (cell type enhanced, 51.8 nCPM)
- PURG: (cell type enhanced, 86.0 nCPM)
- KCNH5: (cell type enhanced, 119.3 nCPM)
- NXPH1: (cell type enhanced, 1898.6 nCPM)
- PHACTR3: (cell type enhanced, 502.1 nCPM)
- SEMA5B: (cell type enhanced, 79.2 nCPM)
- C2orf72: (cell type enhanced, 81.2 nCPM)
- BX664615.2: (cell type enhanced, 4.9 nCPM)
- DCC: (cell type enhanced, 1894.5 nCPM)
- BCAS1: (cell type enhanced, 741.3 nCPM)
- NTRK2 (neurotrophic receptor tyrosine kinase 2): (cell type enhanced, 780.5 nCPM)
- SHB: (cell type enhanced, 19.0 nCPM)
- MRPS24: (cell type enhanced, 11.0 nCPM)
- TNK2 (tyrosine kinase non receptor 2): (cell type enhanced, 391.1 nCPM)
- NEURL4: (cell type enhanced, 7.1 nCPM)
- GPR37L1: (cell type enhanced, 186.5 nCPM)
- NRCAM: (cell type enhanced, 1948.9 nCPM)
- KHDRBS2: (cell type enhanced, 341.0 nCPM)
- ASAP3: (cell type enhanced, 27.5 nCPM)
- XYLT1: (group enriched, 1744.3 nCPM)
- TMEM35A: (cell type enhanced, 24.6 nCPM)
- DSCAM: (cell type enhanced, 7951.4 nCPM)
- GSTT2: (cell type enhanced, 3.6 nCPM)
- CDK3: (cell type enhanced, 4.8 nCPM)
- PIANP: (cell type enhanced, 26.6 nCPM)
- VXN (vexin): (cell type enhanced, 40.0 nCPM)
- SURF4: (cell type enhanced, 35.0 nCPM)
- BRINP1: (cell type enhanced, 310.5 nCPM)
- LRP4: (cell type enhanced, 214.9 nCPM)
- VSTM2A: (cell type enhanced, 9.4 nCPM)
- PRSS51: (cell type enhanced, 9.9 nCPM)
- PDZRN4: (cell type enhanced, 962.1 nCPM)
- EBP: (cell type enhanced, 10.2 nCPM)
- SULT1A1: (cell type enhanced, 46.5 nCPM)
- CDH13: (cell type enhanced, 596.9 nCPM)
- ARHGAP33: (cell type enhanced, 28.4 nCPM)
- DIABLO: (cell type enhanced, 14.9 nCPM)
- SLC24A3: (cell type enhanced, 619.3 nCPM)
- GALNT8: (cell type enhanced, 45.7 nCPM)
- GPM6A (glycoprotein M6A): (cell type enhanced, 1865.8 nCPM)
- KANSL1: (cell type enhanced, 621.2 nCPM)
- HAS2: (cell type enhanced, 44.0 nCPM)
- GAL3ST1: (cell type enhanced, 45.2 nCPM)
- SYN1: (cell type enhanced, 13.2 nCPM)
- PLEKHH2 (pleckstrin homology, MyTH4 and FERM domain containing H2): (cell type enhanced, 316.1 nCPM)
- FAM184B: (cell type enhanced, 99.0 nCPM)
- ASIC4: (cell type enhanced, 72.5 nCPM)
- ADRA1A: (cell type enhanced, 192.1 nCPM)
- ZNF410 (zinc finger protein 410): (cell type enhanced, 30.6 nCPM)
- C1QL1: (cell type enhanced, 185.6 nCPM)
- C17orf78: (cell type enhanced, 1.9 nCPM)
- FAM171B: (cell type enhanced, 154.4 nCPM)
- COQ8A: (cell type enhanced, 25.5 nCPM)
- ZNF85: (cell type enhanced, 16.6 nCPM)
- ADGRL3: (cell type enhanced, 3266.2 nCPM)
- DBX2: (group enriched, 21.8 nCPM)
- MIEF2: (cell type enhanced, 4.1 nCPM)
- PABPN1: (cell type enhanced, 132.1 nCPM)
- ZFHX4 (zinc finger homeobox 4): (cell type enhanced, 281.2 nCPM)
- SIRT2: (group enriched, 132.5 nCPM)
- OPHN1: (cell type enhanced, 1264.0 nCPM)
- SCD5: (cell type enhanced, 1526.6 nCPM)
- PLPP4: (cell type enhanced, 322.1 nCPM)
- CNTNAP5: (cell type enhanced, 1167.7 nCPM)
- ASCL1: (cell type enhanced, 86.0 nCPM)
- GPRC5B: (cell type enhanced, 137.8 nCPM)
- TTBK1: (cell type enhanced, 23.1 nCPM)
- SCRIB: (cell type enhanced, 16.9 nCPM)
- TMX2: (group enriched, 44.6 nCPM)
- SGIP1: (cell type enhanced, 618.5 nCPM)
- PSMA2: (cell type enhanced, 7.4 nCPM)
- LDLRAD3: (cell type enhanced, 437.0 nCPM)
- OLFM1: (cell type enhanced, 53.5 nCPM)
- LRRC3B: (cell type enhanced, 52.6 nCPM)
- ZNF280B: (cell type enhanced, 14.6 nCPM)
- CTXND1: (cell type enhanced, 105.6 nCPM)
- NICN1: (group enriched, 2.5 nCPM)
- RTEL1: (cell type enhanced, 6.6 nCPM)
- CHRD: (cell type enhanced, 11.9 nCPM)
- NPIPA7: (cell type enhanced, 1.0 nCPM)
- MDGA2: (cell type enhanced, 2818.7 nCPM)
- TTYH1: (cell type enhanced, 108.9 nCPM)
- ZNF608: (cell type enhanced, 298.4 nCPM)
- ZNF280D: (cell type enhanced, 267.7 nCPM)
- PTGES3L (prostaglandin E synthase 3 like): (cell type enhanced, 1.0 nCPM)
- BCHE: (cell type enhanced, 244.6 nCPM)
- ENSG00000261130: (cell type enhanced, 1.9 nCPM)
- RTN4RL2: (cell type enhanced, 11.8 nCPM)
- QRICH1: (cell type enhanced, 42.4 nCPM)
- MEF2B: (cell type enhanced, 8.8 nCPM)
- CENPVL3: (cell type enhanced, 1.6 nCPM)
- GAREM2: (cell type enhanced, 11.6 nCPM)
- TICAM2: (cell type enhanced, 11.9 nCPM)
- CHMP4A: (group enriched, 9.8 nCPM)
- ACAP3: (cell type enhanced, 143.9 nCPM)
- OTOGL: (cell type enhanced, 60.3 nCPM)
- DUS4L: (cell type enhanced, 7.0 nCPM)
- TRIM67: (cell type enhanced, 25.7 nCPM)
- ARHGAP20: (cell type enhanced, 120.5 nCPM)
- DPY19L2: (cell type enhanced, 161.4 nCPM)
- QKI: (cell type enhanced, 1948.4 nCPM)
- ZFTRAF1: (cell type enhanced, 35.4 nCPM)
- PHYHIPL (phytanoyl-CoA 2-hydroxylase interacting protein like): (cell type enhanced, 498.2 nCPM)
- AMZ1: (cell type enhanced, 242.4 nCPM)
- BCAR1: (cell type enhanced, 30.7 nCPM)
- LRP6: (cell type enhanced, 173.6 nCPM)
- MEMO1: (group enriched, 159.7 nCPM)
- NOMO3: (cell type enhanced, 10.4 nCPM)
- ENTREP2: (cell type enhanced, 92.5 nCPM)
- PRICKLE1: (cell type enhanced, 209.0 nCPM)
- PTN: (cell type enhanced, 523.8 nCPM)
- ARHGEF4: (cell type enhanced, 257.0 nCPM)
- NEXMIF: (cell type enhanced, 98.0 nCPM)
- DPYSL4: (cell type enhanced, 17.1 nCPM)
- ZNF892: (cell type enhanced, 41.0 nCPM)
- RNF31: (group enriched, 15.3 nCPM)
- SGCD: (cell type enhanced, 1010.3 nCPM)
- AJAP1: (cell type enhanced, 74.7 nCPM)
- DOCK10: (cell type enhanced, 646.3 nCPM)
- BGLAP: (cell type enhanced, 2.7 nCPM)
- PSMA6: (group enriched, 41.6 nCPM)
- TMEM178B: (cell type enhanced, 470.6 nCPM)
- NKAIN4: (cell type enhanced, 120.2 nCPM)
- EPN2: (cell type enhanced, 1696.4 nCPM)
- SDHA: (cell type enhanced, 37.7 nCPM)
- SOX11: (cell type enhanced, 15.6 nCPM)
- CLEC4A: (cell type enhanced, 4.2 nCPM)
- HECW1: (cell type enhanced, 426.2 nCPM)
- FBN3: (cell type enhanced, 28.6 nCPM)
- PRKAG1: (cell type enhanced, 27.6 nCPM)
- OTUD1: (cell type enhanced, 5.8 nCPM)
- C3orf70: (cell type enhanced, 205.6 nCPM)
- SLC17A8: (cell type enhanced, 7.3 nCPM)
- PMP2: (cell type enhanced, 106.3 nCPM)
- ADGRB3 (adhesion G protein-coupled receptor B3): (cell type enhanced, 2893.2 nCPM)
- ARHGEF10: (group enriched, 106.1 nCPM)
- EEFSEC: (cell type enhanced, 66.9 nCPM)
- KDM4A: (cell type enhanced, 29.1 nCPM)
- LRP1B: (cell type enhanced, 7072.9 nCPM)
- IL1RAPL1: (cell type enhanced, 2678.4 nCPM)
- CACFD1: (cell type enhanced, 8.7 nCPM)
- ZCWPW2 (zinc finger CW-type and PWWP domain containing 2): (cell type enhanced, 50.9 nCPM)
- TMEM178A: (cell type enhanced, 51.6 nCPM)
- PCDH9: (cell type enhanced, 7818.0 nCPM)
- ZNF436: (cell type enhanced, 5.0 nCPM)
- ZNF804A: (cell type enhanced, 286.8 nCPM)
- CRISPLD1: (cell type enhanced, 82.6 nCPM)
- ZNF546: (cell type enhanced, 22.0 nCPM)
- NDUFS1: (cell type enhanced, 91.9 nCPM)
- LUC7L2: (cell type enhanced, 216.6 nCPM)
- B3GALT4: (cell type enhanced, 3.6 nCPM)
- BCKDHA: (cell type enhanced, 9.6 nCPM)
- CHRNA4: (cell type enhanced, 15.8 nCPM)
- FIBIN: (cell type enhanced, 38.4 nCPM)
- TAP2: (cell type enhanced, 14.0 nCPM)
- EPOP: (cell type enhanced, 1.6 nCPM)
- SMCR8: (cell type enhanced, 3.6 nCPM)
- ADAMTS13: (cell type enhanced, 5.8 nCPM)
- GALNT13: (cell type enhanced, 1434.3 nCPM)
- POU3F4: (cell type enhanced, 6.7 nCPM)
- GPR22: (cell type enhanced, 8.2 nCPM)
- COL11A2: (cell type enhanced, 7.4 nCPM)
- CASK: (cell type enhanced, 686.0 nCPM)
- APOD: (cell type enhanced, 456.6 nCPM)
- SRSF6: (cell type enhanced, 130.2 nCPM)
- PCDHGB7: (cell type enhanced, 1.9 nCPM)
- KCTD8: (cell type enhanced, 400.7 nCPM)
- COL9A1: (group enriched, 339.5 nCPM)
- ZNF883: (cell type enhanced, 59.1 nCPM)
- TRIM9: (cell type enhanced, 805.0 nCPM)
- POU3F2 (POU class 3 homeobox 2): (cell type enhanced, 48.0 nCPM)
- CADM2: (cell type enhanced, 4761.1 nCPM)
- PTPRZ1: (cell type enhanced, 3945.7 nCPM)
- KYAT1 (kynurenine aminotransferase 1): (cell type enhanced, 19.8 nCPM)
- MANSC1: (cell type enhanced, 9.1 nCPM)
- KCNMA1: (cell type enhanced, 1022.8 nCPM)
- RRN3 (RNA polymerase I transcription factor RRN3): (cell type enhanced, 20.0 nCPM)
- SALL2: (cell type enhanced, 20.5 nCPM)
- APBB2: (cell type enhanced, 971.6 nCPM)
- NAPEPLD: (cell type enhanced, 186.8 nCPM)
- BORCS5 (BLOC-1 related complex subunit 5): (cell type enhanced, 38.2 nCPM)
- CACNA1C: (cell type enhanced, 284.3 nCPM)
- PDZD9: (cell type enhanced, 2.7 nCPM)
- CDH24: (cell type enhanced, 7.7 nCPM)
- NTM: (cell type enhanced, 2832.2 nCPM)
- MRPL38: (cell type enhanced, 16.3 nCPM)
- ZNF10: (cell type enhanced, 67.0 nCPM)
- COL11A1: (cell type enhanced, 684.0 nCPM)
- NLGN4Y: (cell type enhanced, 1237.6 nCPM)
- GFRA1: (cell type enhanced, 160.7 nCPM)
- SGCZ: (cell type enhanced, 1506.7 nCPM)
- NFKBIL1: (cell type enhanced, 9.3 nCPM)
- HEPN1 (hepatocellular carcinoma, down-regulated 1): (cell type enhanced, 77.4 nCPM)
- RAB3C: (cell type enhanced, 170.0 nCPM)
- CRIP3: (cell type enhanced, 7.2 nCPM)
- IGFBPL1: (cell type enhanced, 7.8 nCPM)
- RGS17: (cell type enhanced, 111.4 nCPM)
- CHL1: (cell type enhanced, 992.9 nCPM)
- COL16A1: (cell type enhanced, 105.6 nCPM)
- ATP6V1G2: (cell type enhanced, 12.8 nCPM)
- OR2M4: (cell type enhanced, 1.9 nCPM)
- LRRTM1: (cell type enhanced, 11.6 nCPM)
- ENSG00000273291: (cell type enhanced, 15.7 nCPM)
- DNM3: (cell type enhanced, 1327.0 nCPM)
- IGSF9B: (cell type enhanced, 139.3 nCPM)
- SYT17 (synaptotagmin 17): (cell type enhanced, 157.7 nCPM)
- DCX: (cell type enhanced, 53.5 nCPM)
- USP13: (cell type enhanced, 59.4 nCPM)
- HDAC8: (cell type enhanced, 227.2 nCPM)
- SPC25: (group enriched, 65.3 nCPM)
- SLC2A6: (cell type enhanced, 7.2 nCPM)
- ASIC1: (cell type enhanced, 106.3 nCPM)
- ZEB1: (cell type enhanced, 1229.1 nCPM)
- KLRC3: (cell type enriched, 64.0 nCPM)
- DCAF11: (cell type enhanced, 12.0 nCPM)
- ZNF501: (cell type enhanced, 7.3 nCPM)
- MLLT6 (MLLT6, PHD finger containing): (cell type enhanced, 45.5 nCPM)
- ZNF713: (cell type enhanced, 30.2 nCPM)
- KAZN: (cell type enhanced, 2346.1 nCPM)
- ZFP37: (cell type enhanced, 26.1 nCPM)
- MSANTD3: (cell type enhanced, 31.8 nCPM)
- THBS4: (cell type enhanced, 131.7 nCPM)
- PRSS53: (cell type enhanced, 2.1 nCPM)
- GRIN2D: (cell type enhanced, 30.1 nCPM)
- COL9A2: (cell type enhanced, 124.0 nCPM)
- NEIL2: (cell type enhanced, 9.0 nCPM)
- PAK5: (cell type enhanced, 93.7 nCPM)
- TMEFF2: (cell type enhanced, 247.5 nCPM)
- ANKS1B: (cell type enhanced, 2402.2 nCPM)
- NRG2: (cell type enhanced, 201.7 nCPM)
- TMEM63C: (cell type enhanced, 18.5 nCPM)
- RIGI (RNA sensor RIG-I): (cell type enhanced, 46.0 nCPM)
- SEZ6L: (cell type enhanced, 849.9 nCPM)
- GAP43: (cell type enhanced, 54.9 nCPM)
- LRRC4B: (cell type enhanced, 77.3 nCPM)
- TMEM196: (cell type enhanced, 104.8 nCPM)
- DUSP16: (cell type enhanced, 98.3 nCPM)
- GET4: (group enriched, 13.4 nCPM)
- FXYD6: (cell type enhanced, 2.3 nCPM)
- MROH9: (cell type enhanced, 86.6 nCPM)
- DEPDC5: (group enriched, 34.3 nCPM)
- SLC52A2: (cell type enhanced, 8.0 nCPM)
- COLGALT2: (cell type enhanced, 178.4 nCPM)
- CEND1: (cell type enhanced, 28.5 nCPM)
- RNF187: (cell type enhanced, 15.7 nCPM)
- POU6F2: (cell type enhanced, 349.5 nCPM)
- CSMD2 (CUB and Sushi multiple domains 2): (cell type enhanced, 543.9 nCPM)
- SHISA6: (cell type enhanced, 152.9 nCPM)
- CRACD: (cell type enhanced, 228.9 nCPM)
- TEK: (group enriched, 141.9 nCPM)
- PTEN (phosphatase and tensin homolog): (cell type enhanced, 154.6 nCPM)
- NR0B1 (nuclear receptor subfamily 0 group B member 1): (cell type enhanced, 18.8 nCPM)
- THY1: (cell type enhanced, 105.4 nCPM)
- NMNAT2: (cell type enhanced, 149.4 nCPM)
- ASNS: (cell type enhanced, 31.0 nCPM)
- TM6SF2: (cell type enhanced, 3.8 nCPM)
- BCAN: (group enriched, 494.4 nCPM)
- PANK4: (cell type enhanced, 6.7 nCPM)
- NME2: (cell type enhanced, 21.7 nCPM)
- GSTT2B (glutathione S-transferase theta 2B): (cell type enhanced, 3.6 nCPM)
- PCBP4: (cell type enhanced, 69.2 nCPM)
- NGB: (cell type enhanced, 10.0 nCPM)
- PTP4A3: (cell type enhanced, 5.0 nCPM)
- SOX13: (cell type enhanced, 98.4 nCPM)
- CLASP2: (cell type enhanced, 1118.1 nCPM)
- SHISA7: (cell type enhanced, 57.5 nCPM)
- RASA4: (cell type enhanced, 4.7 nCPM)
- ATP10B: (cell type enhanced, 331.4 nCPM)
- ITCH: (cell type enhanced, 123.6 nCPM)
- WDR83OS: (cell type enhanced, 4.7 nCPM)
- ATP6V0C: (cell type enhanced, 80.9 nCPM)
- AKAP6: (cell type enhanced, 582.0 nCPM)
- PLLP: (cell type enhanced, 234.0 nCPM)
- KAT2B: (cell type enhanced, 760.0 nCPM)
- KCND3: (cell type enhanced, 143.5 nCPM)
- G6PC2: (cell type enhanced, 1.2 nCPM)
- PCDHA3: (cell type enhanced, 3.5 nCPM)
- PPT2: (cell type enhanced, 7.2 nCPM)
- ADCY8 (adenylate cyclase 8): (cell type enhanced, 209.9 nCPM)
- B3GAT1: (cell type enhanced, 73.7 nCPM)
- ZNF197: (cell type enhanced, 62.3 nCPM)
- CTSO (cathepsin O): (cell type enhanced, 52.1 nCPM)
- KIF3C: (cell type enhanced, 56.3 nCPM)
- ATP2C2: (cell type enhanced, 194.0 nCPM)
- CC2D1A (coiled-coil and C2 domain containing 1A): (cell type enhanced, 46.5 nCPM)
- NKX2-2: (group enriched, 56.5 nCPM)
- KCNIP3: (cell type enhanced, 103.0 nCPM)
- ENSG00000285837: (group enriched, 159.6 nCPM)
- EMILIN3: (group enriched, 20.0 nCPM)
- NAV1: (cell type enhanced, 891.8 nCPM)
- DPF3: (cell type enhanced, 161.4 nCPM)
- TRO: (cell type enhanced, 28.7 nCPM)
- TRIM27: (cell type enhanced, 27.8 nCPM)
- TLCD4: (cell type enhanced, 39.6 nCPM)
- RBMS3: (cell type enhanced, 980.7 nCPM)
- SCG3: (cell type enhanced, 135.6 nCPM)
- PBX2: (cell type enhanced, 13.5 nCPM)
- ADCY1: (cell type enhanced, 126.0 nCPM)
- RNF229: (cell type enhanced, 4.3 nCPM)
- SCRG1: (cell type enhanced, 174.2 nCPM)
- OPCML: (cell type enhanced, 5524.7 nCPM)
- PCDHA5: (cell type enhanced, 5.3 nCPM)
- CEP97: (cell type enhanced, 75.9 nCPM)
- PCDHGB6: (cell type enhanced, 4.4 nCPM)
- RALYL: (cell type enhanced, 1183.9 nCPM)
- LY6G5B: (group enriched, 4.8 nCPM)
- GRIK2: (cell type enhanced, 1616.2 nCPM)
- NPIPA5: (cell type enhanced, 1.0 nCPM)
- ST8SIA1: (cell type enhanced, 336.0 nCPM)
- PIGS: (cell type enhanced, 17.4 nCPM)
- B3GALT2: (cell type enhanced, 20.4 nCPM)
- TAGLN3: (cell type enhanced, 42.4 nCPM)
- DDR1: (cell type enhanced, 97.9 nCPM)
- KIAA1549L: (cell type enhanced, 75.5 nCPM)
- RNF144A: (cell type enhanced, 354.6 nCPM)
- TMEM265: (group enriched, 5.8 nCPM)
- ZKSCAN7: (cell type enhanced, 12.0 nCPM)
- ZMYM6: (cell type enhanced, 41.6 nCPM)
- GRIN2B (glutamate ionotropic receptor NMDA type subunit 2B): (cell type enhanced, 253.8 nCPM)
- HIP1R: (cell type enhanced, 255.7 nCPM)
- JPH3 (junctophilin 3): (cell type enhanced, 21.7 nCPM)
- SLX1A: (cell type enhanced, 6.0 nCPM)
- BOLA2B: (cell type enhanced, 3.3 nCPM)
- KLRC2: (cell type enhanced, 49.9 nCPM)
- HNRNPL: (cell type enhanced, 51.7 nCPM)
- CLN5: (cell type enhanced, 3.8 nCPM)
- CABP7 (calcium binding protein 7): (cell type enhanced, 2.8 nCPM)
- ATF7: (cell type enhanced, 82.7 nCPM)
- RNF103: (cell type enhanced, 37.8 nCPM)
- VPS52: (cell type enhanced, 18.1 nCPM)
- CLSTN3: (cell type enhanced, 17.5 nCPM)
- UST: (cell type enhanced, 589.8 nCPM)
- MMD2: (cell type enhanced, 194.4 nCPM)
- PTPRCAP: (cell type enhanced, 1.9 nCPM)
- LRRTM4: (cell type enhanced, 4091.6 nCPM)
- TLL1: (cell type enhanced, 127.9 nCPM)
- MINAR1: (cell type enhanced, 14.4 nCPM)
- CMTM1: (cell type enhanced, 17.2 nCPM)
- BLOC1S6: (cell type enhanced, 38.3 nCPM)
- PCDH19 (protocadherin 19): (cell type enhanced, 71.8 nCPM)
- FNBP4: (cell type enhanced, 144.7 nCPM)
- AGAP1: (cell type enhanced, 2210.6 nCPM)
- SPOCK3: (cell type enhanced, 495.8 nCPM)
